Relations of Homo sapiens OLA1 in curated interaction databases, through Pathway Commons

OLA1 interacts with ACAT2 (BioGRID) [PMID 22863883]; ACO2 (BioGRID) [PMID 27684187]; ACOT7 (BioGRID) [PMID 35008187]; AGR2 (BioGRID) [PMID 30575818]; AHCY (IntAct) [PMID 28877994]; ALDOC (BioGRID) [PMID 22939629]; ALYREF (IntAct/BioGRID) [PMID 27173435]; ARHGAP24 (BioGRID) [PMID 36168627]; ARPC1A (BioGRID) [PMID 22939629]; ASCC2 (IntAct/BioGRID/HPRD) [PMID 16169070]; ASNS (BioGRID) [PMID 22863883]; BAG1 (BioGRID) [PMID 34428256]; BAG3 (BioGRID) [PMID 23824909]; BARD1 (BioGRID) [PMID 24289923, 29858377]; BCAP31 (BioGRID) [PMID 26344197]; BCL6 (IntAct/BioGRID) [PMID 16147992, 35008187]; BIRC3 (BioGRID) [PMID 30948266]; BRCA1 (BioGRID) [PMID 24289923, 29858377, 34591612]; BRD4 (BioGRID) [PMID 32416067]; CAV1 (BioGRID) [PMID 34079125]; CCNF (BioGRID) [PMID 36114006]; CDC42 (BioGRID) [PMID 31478661]; CDH1 (BioGRID) [PMID 25468996]; CFTR (IntAct) [PMID 36012204]; COPS5 (BioGRID) [PMID 31950832].
OLA1 interacts with CTTN (IntAct) [PMID 28877994]; CUL7 (BioGRID) [PMID 24711643]; DLD (IntAct/BioGRID) [PMID 29128334]; DNAJB1 (BioGRID) [PMID 35831314]; DPF2 (BioGRID) [PMID 28533407]; EFHD2 (BioGRID) [PMID 35831314]; EFTUD2 (BioGRID) [PMID 28515276]; EP300 (BioGRID) [PMID 33742100]; ESR1 (IntAct/BioGRID) [PMID 31527615]; EWSR1 (BioGRID) [PMID 24999758]; EZH2 (BioGRID) [PMID 36517590]; FBL (BioGRID) [PMID 34079125]; FN1 (IntAct/BioGRID) [PMID 19738201]; GAPDH (BioGRID) [PMID 22939629]; GNL3L (BioGRID) [PMID 26344197]; GPRC5C (IntAct) [PMID 17353931]; GRK5 (BioGRID) [PMID 22952844]; GSS (BioGRID) [PMID 22863883]; HDAC4 (BioGRID) [PMID 27684187]; HDGF (BioGRID) [PMID 22863883]; HMGA1 (IntAct/BioGRID) [PMID 18850631]; HNRNPH1 (BioGRID) [PMID 26760575]; HSCB (IntAct) [PMID 24606901]; HSF1 (BioGRID) [PMID 36339263]; HSPA1A (BioGRID) [PMID 32687490].
OLA1 interacts with HSPA1B (BioGRID) [PMID 32687490]; HSPA4 (BioGRID) [PMID 23412384]; HSPA7 (BioGRID) [PMID 32687490]; HSPB1 (BioGRID) [PMID 26344197]; HUWE1 (BioGRID) [PMID 25147182]; ITPA (BioGRID) [PMID 35831314]; JUN (IntAct) [PMID 25609649]; KRAS (BioGRID) [PMID 27684187]; LAD1 (BioGRID) [PMID 35831314]; LEMD3 (BioGRID) [PMID 35831314]; LINC01554 (BioGRID) [PMID 30809309]; LMNA (BioGRID) [PMID 34079125]; LMTK3 (IntAct/BioGRID) [PMID 35384245]; LRRK2 (IntAct/BioGRID) [PMID 31046837]; LSM4 (IntAct/BioGRID) [PMID 27173435]; LSM8 (IntAct/BioGRID) [PMID 27173435]; MAFB (BioGRID) [PMID 31822558]; MAPRE1 (BioGRID) [PMID 22863883]; MAPT (IntAct) [PMID 35063084]; MAST4 (BioGRID) [PMID 35831314]; MORC2 (BioGRID) [PMID 35831314]; NAMPT (BioGRID) [PMID 35831314]; NAPA (IntAct) [PMID 28877994]; NAPG (IntAct) [PMID 28877994]; NDN (IntAct/BioGRID) [PMID 32529326].
OLA1 interacts with NDUFA2 (BioGRID) [PMID 22939629]; NDUFA7 (BioGRID) [PMID 22939629]; NEK7 (IntAct/BioGRID) [PMID 32707033]; NHLRC2 (BioGRID) [PMID 30397336]; NLN (BioGRID) [PMID 35831314]; NTRK1 (BioGRID) [PMID 25921289]; OGT (BioGRID) [PMID 32994395]; PARP1 (BioGRID) [PMID 35013556]; PCNA (IntAct) [PMID 26030842]; PDLIM7 (BioGRID) [PMID 35831314]; PGM3 (BioGRID) [PMID 35831314]; PHB1 (BioGRID) [PMID 26344197]; PHGDH (IntAct) [PMID 28877994]; PLEKHA7 (IntAct) [PMID 28877994]; PPIH (IntAct/BioGRID) [PMID 27173435]; PPP6C (BioGRID) [PMID 27684187]; PRKCZ (IntAct/BioGRID) [PMID 32707033]; PRKN (BioGRID) [PMID 32929329, 35256949, 35509820]; PRMT5 (IntAct/BioGRID/HPRD) [PMID 16169070]; PRPF3 (IntAct/BioGRID) [PMID 27173435]; PRPF31 (IntAct/BioGRID) [PMID 27173435]; PRPF4 (IntAct/BioGRID) [PMID 27173435]; PTPA (BioGRID) [PMID 35831314]; PUF60 (IntAct/BioGRID) [PMID 17353931]; RAB14 (BioGRID) [PMID 35831314].
OLA1 interacts with RAB5A (BioGRID) [PMID 34079125]; RACK1 (BioGRID) [PMID 30617304]; RAD21 (BioGRID) [PMID 22145905]; RAF1 (BioGRID) [PMID 36244648]; RAP1GDS1 (BioGRID) [PMID 22863883]; RBM14 (BioGRID) [PMID 35831314]; RECQL4 (BioGRID) [PMID 29229926]; RIGI (BioGRID) [PMID 32513696]; RNF8 (BioGRID) [PMID 35831895]; RPL26L1 (IntAct/BioGRID) [PMID 27173435]; RPN1 (IntAct) [PMID 28877994]; RPRD1B (IntAct) [PMID 28877994]; RPSA (IntAct) [PMID 28877994]; RRBP1 (IntAct) [PMID 28877994]; RSPRY1 (IntAct) [PMID 28877994]; SAFB (IntAct) [PMID 28877994]; SAR1B (BioGRID) [PMID 35271311]; SART3 (IntAct/BioGRID) [PMID 27173435]; SDC4 (IntAct) [PMID 28877994]; SEC13 (IntAct) [PMID 28877994]; SEC23A (IntAct) [PMID 28877994]; SEC23B (IntAct) [PMID 28877994]; SEC24C (IntAct) [PMID 28877994]; SEH1L (IntAct) [PMID 28877994]; SEMA7A (IntAct) [PMID 28877994].
OLA1 interacts with SEPHS1 (IntAct) [PMID 28877994]; SEPTIN2 (IntAct) [PMID 28877994]; SEPTIN7 (IntAct) [PMID 28877994]; SERPINH1 (IntAct) [PMID 28877994]; SET (IntAct) [PMID 28877994]; SETD1A (IntAct) [PMID 28877994]; SF1 (IntAct) [PMID 28877994]; SFPQ (IntAct) [PMID 28877994]; SGF29 (IntAct) [PMID 28877994]; SGK1 (IntAct) [PMID 17353931]; SGTA (IntAct) [PMID 28877994]; SH3GL1 (IntAct) [PMID 28877994]; SH3KBP1 (IntAct) [PMID 28877994]; SHKBP1 (IntAct) [PMID 28877994]; SHOC2 (IntAct/BioGRID) [PMID 31980649]; SIPA1L3 (IntAct) [PMID 28877994]; SLBP (IntAct) [PMID 28877994]; SMN1 (IntAct) [PMID 28877994]; SMN2 (IntAct) [PMID 28877994]; SMTN (IntAct) [PMID 28877994]; SNCA (BioGRID) [PMID 36634849]; SNIP1 (BioGRID) [PMID 35945219]; SNRNP70 (IntAct/BioGRID) [PMID 28877994, 29802200]; SNRPE (BioGRID) [PMID 22863883]; SNRPF (BioGRID) [PMID 22863883].
OLA1 interacts with SNW1 (IntAct/BioGRID) [PMID 20467437, 28877994]; SNX9 (IntAct) [PMID 28877994]; SORBS1 (IntAct) [PMID 28877994]; SORBS2 (IntAct) [PMID 28877994]; SOX2 (IntAct/BioGRID) [PMID 23667531, 34732716]; SPINT1 (IntAct) [PMID 28877994]; SPTAN1 (IntAct) [PMID 28877994]; SPTBN1 (IntAct) [PMID 28877994]; SQSTM1 (IntAct) [PMID 28877994]; SRC (IntAct) [PMID 28877994]; SRRM2 (IntAct) [PMID 28877994]; SRRT (IntAct) [PMID 28877994]; SSR1 (IntAct) [PMID 28877994]; STAU1 (BioGRID) [PMID 36232890]; STIP1 (BioGRID) [PMID 35831314]; STOML2 (IntAct) [PMID 28877994]; STON2 (IntAct) [PMID 28877994]; STUB1 (BioGRID) [PMID 23412384]; STXBP1 (BioGRID) [PMID 35831314]; TIFAB (IntAct) [PMID 32101751]; TP53 (IntAct/BioGRID) [PMID 22653443, 34591612]; TRIM67 (BioGRID) [PMID 36215168]; TUBB (BioGRID) [PMID 26344197]; TUBG1 (BioGRID) [PMID 24289923, 29858377]; TXN (BioGRID) [PMID 35831314].
OLA1 interacts with TXNRD1 (BioGRID) [PMID 22863883]; UBE2A (BioGRID) [PMID 28031328]; UBE3A (BioGRID) [PMID 29511261]; VCP (BioGRID) [PMID 35562734]; WDR5 (BioGRID) [PMID 33022573]; WWP2 (BioGRID) [PMID 25071155]; YES1 (BioGRID) [PMID 35831314]; YWHAZ (BioGRID) [PMID 22863883]; ZDHHC5 (IntAct) [PMID 31402609]; ZNF346 (BioGRID) [PMID 24778252]; ZRANB1 (BioGRID) [PMID 35944360].